Organism: Homo sapiens
Source: Harmonizome dataset GeneRIF Biological Term Annotations
Set type: biological term
Association: gene-biological term associations from literature-supported statements describing functions of genes
Measurement: association by literature curation

Genes (169):
AGTR1, AKR1B1, AMPH, AP1B1, AP2A1, AP2A2, AP2B1, APOC1, APOE, APP, AQP4, ARF5, ATP6V1H, ATXN2, BAG1, BCHE, BDNF, BEST2, C9orf72, CA1, CADM3, CALB2, CAMK2A, CAND1, CBR1,
CBR3, CHCHD10, CHMP2B, CLTCL1, CNTNAP1, CSRP1, CTNNB1, DAPK1, DCTN1, DCUN1D1, DDX10, DECR1, DNM2, DNMT1, EEF1A1, EIF4A2, ENO2, ERBB4, ERLIN2, EVPL, EZR, FOXP2, FUS, GAN, GBF1,
GFAP, GHRL, GLS, GLUD1, GLUD2, GNAI1, GOT1L1, GPI, GRN, GSTM3, H2BC13, H2BC14, HCRT, HDAC6, HIP1, HNRNPA1, HNRNPA2B1, HNRNPDL, HPRT1, HSP90AA1, HSP90AA5P, HSPA12B, HSPA1A, HSPB1, IGSF8,
IMMT, INTS6, KLK10, LDHA, LEP, LOC643387, LRRK2, MAOA, MAPT, MAST4, MDH1, MIR29B1, MIR29B2, MIR590, MIR659, MOBP, MYH15, NAXE, NCDN, NDUFS1, NEFL, NEGR1, NOC3L, NOS3, NOTCH3,
NRG1, PCDH19, PFN1, PGD, PHGDH, PIN1, PLA2G6, PPP3CA, PPP3CC, PRDX2, PRDX4, PRKACA, PRMT1, PRMT3, PRMT8, PRNP, PRPH, PRRT2, PSAT1, PSEN1, PSEN2, RAN, RBM45, RELN, SCRN1,
SDHA, SEPTIN2, SFPQ, SH3GL1, SIRPB1, SLC25A13, SLC3A2, SLC6A4, SNAP25, SNCA, SOD1, SORT1, SPPL2A, SPTB, SQSTM1, STH, STIP1, STX1A, STX1B, STXBP1, SYN3, SYP, SYT1, TANC2, TARDBP,
TCFL5, TCP1, TDRD1, TMEM106B, TNPO1, TOMM40, TREM2, TUBA4A, TUBA4B, TUBB, TUBB1, TUBB2A, TUBB4B, UBQLN2, UNC13A, VCAN, VCP, VEGFA, WNT5A

Gene set: frontotemporal
